Gene set: dna polymerase
Species: Homo sapiens
Database: Harmonizome dataset KEGG Pathways
Set type: pathway
Association: protein-pathway associations from curated pathways
Measurement: association by literature curation

Genes (24):
- POLH (DNA polymerase eta)
- PRIM2 (DNA primase subunit 2)
- POLI (DNA polymerase iota)
- REV1 (REV1 DNA directed polymerase)
- POLA2 (DNA polymerase alpha 2, accessory subunit)
- POLG (DNA polymerase gamma, catalytic subunit)
- POLQ (DNA polymerase theta)
- RFC5 (replication factor C subunit 5)
- POLD4 (DNA polymerase delta 4, accessory subunit)
- POLA1 (DNA polymerase alpha 1, catalytic subunit)
- POLG2 (DNA polymerase gamma 2, accessory subunit)
- POLM (DNA polymerase mu)
- POLD3 (DNA polymerase delta 3, accessory subunit)
- PRIM1 (DNA primase subunit 1)
- POLE2 (DNA polymerase epsilon 2, accessory subunit)
- REV3L (REV3 like, DNA directed polymerase zeta catalytic subunit)
- POLE4 (DNA polymerase epsilon 4, accessory subunit)
- POLB (DNA polymerase beta)
- POLK (DNA polymerase kappa)
- POLL (DNA polymerase lambda)
- POLE3 (DNA polymerase epsilon 3, accessory subunit)
- POLE (DNA polymerase epsilon, catalytic subunit)
- POLD2 (DNA polymerase delta 2, accessory subunit)
- POLD1 (DNA polymerase delta 1, catalytic subunit)
